Gene set: Nephropathic cystinosis
Species: Homo sapiens
Database: Enrichr library DisGeNET
Set type: genes associated with a disease
Resource: https://www.disgenet.org

Genes (15):
- CASP1 (caspase 1)
- COL1A2 (collagen type I alpha 2 chain)
- CTNS (cystinosin, lysosomal cystine transporter)
- CTSD (cathepsin D)
- IL18 (interleukin 18)
- IL1B (interleukin 1 beta)
- ITGAE (integrin subunit alpha E)
- NAGLU (N-acetyl-alpha-glucosaminidase)
- NBAS (NBAS subunit of NRZ tethering complex)
- RAB27A (RAB27A, member RAS oncogene family)
- SCN7A (sodium voltage-gated channel alpha subunit 7)
- SHPK (sedoheptulokinase)
- SLC66A1 (solute carrier family 66 member 1)
- TFEB (transcription factor EB)
- TRPV1 (transient receptor potential cation channel subfamily V member 1)
